Organism: Homo sapiens
Source: CellMarker 2.0
Tissue: Adipose tissue
Condition: normal

Marker genes (4):
- PLIN1 (perilipin 1): reported as PLIN; experiment (PMID 34380013)
- ADIPOQ (adiponectin, C1Q and collagen domain containing): experiment (PMID 34380013)
- LEP (leptin): experiment (PMID 34380013)
- RBP4 (retinol binding protein 4): experiment (PMID 34380013)

Cell type: Adipocyte, Adipose tissue
Cell Ontology: CL:0000136
Papers: Spatial mapping reveals human adipocyte subpopulations with distinct sensitivities to insulin. Cell metabolism 2021 (PMID 34380013)
